# GOBP_REGULATION_OF_GLYCOGEN_STARCH_SYNTHASE_ACTIVITY

Organism: Mus musculus
Source: MSigDB 2026.2.Mm, GO biological process

regulation of glycogen (starch) synthase activity

Members (5):
- Epm2aip1 (EPM2A interacting protein 1)
- Ppp1r3g (protein phosphatase 1, regulatory subunit 3G)
- Epm2a (epilepsy, progressive myoclonic epilepsy, type 2 gene alpha)
- Adipoq (adiponectin, C1Q and collagen domain containing)
- Ppp1r3f (protein phosphatase 1, regulatory subunit 3F)

Exact source: GO:2000465
